Compound: S-(+)-GABOB
Species: Homo sapiens
Database: Probes & Drugs

Targets (21):
- GABRE (gamma-aminobutyric acid type A receptor subunit epsilon): biochemical pActivity 6.38
- GABRA4 (gamma-aminobutyric acid type A receptor subunit alpha4): biochemical pActivity 6.38
- SLC6A1 (solute carrier family 6 member 1): biochemical pActivity 4.54
- GABRA1 (gamma-aminobutyric acid type A receptor subunit alpha1): biochemical pActivity 6.38
- GABRP (gamma-aminobutyric acid type A receptor subunit pi): biochemical pActivity 6.38
- GABRA5 (gamma-aminobutyric acid type A receptor subunit alpha5): biochemical pActivity 6.38
- SLC6A13 (solute carrier family 6 member 13): biochemical pActivity 4.54
- GABRQ (gamma-aminobutyric acid type A receptor subunit theta): biochemical pActivity 6.38
- GABRA6 (gamma-aminobutyric acid type A receptor subunit alpha6): biochemical pActivity 6.38
- GABRB2 (gamma-aminobutyric acid type A receptor subunit beta2): biochemical pActivity 6.38
- GABRG2 (gamma-aminobutyric acid type A receptor subunit gamma2): biochemical pActivity 6.38
- GABRD (gamma-aminobutyric acid type A receptor subunit delta): biochemical pActivity 6.38
- SLC6A12 (solute carrier family 6 member 12): biochemical pActivity 4.54
- GABRB1 (gamma-aminobutyric acid type A receptor subunit beta1): biochemical pActivity 6.38
- GABRB3 (gamma-aminobutyric acid type A receptor subunit beta3): biochemical pActivity 6.38
- GABRA2 (gamma-aminobutyric acid type A receptor subunit alpha2): biochemical pActivity 6.38
- GABRA3 (gamma-aminobutyric acid type A receptor subunit alpha3): biochemical pActivity 6.38
- GABRG3 (gamma-aminobutyric acid type A receptor subunit gamma3): biochemical pActivity 6.38
- GABRG1 (gamma-aminobutyric acid type A receptor subunit gamma1): biochemical pActivity 6.38
- SLC6A11 (solute carrier family 6 member 11): biochemical pActivity 4.54
- GABRR1 (gamma-aminobutyric acid type A receptor subunit rho1): cellular pActivity 4.35
